Panel: Complement Deficiencies
Species: Homo sapiens
Database: PanelApp Australia gene panels (green: diagnostic grade; amber: borderline; red: low evidence)
Description: This panel contains all the genes that are associated with complement deficiencies. It has been updated with the July 2024 International Union of Immunological Societies Inborn Errors of Immunity Committee classifications. This panel was originally developed for the Melbourne Genomics Immunology Flagship by Dr Vanessa Bryant (Walter and Eliza Hall Institute) and Dr Charlotte Slade (Royal Melbourne Hospital).
Parent terms: is a Immunological disorders

Genes on the panel (34):
- CFB (complement factor B): green, (both monoallelic and biallelic; complement factor b deficiency MONDO:0014255; Atypical hemolytic-uremic syndrome with B factor anomaly MONDO:0013042) PMID:33165708 PMID:24152280
- CD55 (CD55 molecule (Cromer blood group)): green, (biallelic; Complement hyperactivation, angiopathic thrombosis, and protein-losing enteropathy, MIM#	226300) PMID:28657829 PMID:28657861
- CFD (complement factor D): green, (unknown)
- CFH (complement factor H): green, (unknown)
- CFI (complement factor I): green, (unknown)
- C1QB (complement C1q B chain): green, (biallelic; C1q deficiency, MIM# 613652) PMID:2894352 PMID:17513176
- C8G (complement C8 gamma chain): red, (unknown)
- FCN3 (ficolin 3): red, (biallelic; Immunodeficiency due to ficolin 3 deficiency, MIM# 613860) PMID:25662573 PMID:22226667
- MASP2 (MBL associated serine protease 2): red, (biallelic; MASP2 deficiency, MIM# 613791) PMID:31828694
- C4A (complement C4A (Chido/Rodgers blood group)): amber, (biallelic; C4a deficiency MIM#614380; susceptibility systemic lupus erythematosus) PMID:22387014 PMID:22737222
- C9 (complement C9): green, (biallelic; C9 deficiency MIM#613825) PMID:9570574 PMID:9703418
- C7 (complement C7): green, (biallelic; C7 deficiency MIM#610102) PMID:22206826 PMID:20591074
- THBD (thrombomodulin): red, (monoallelic; {Hemolytic uremic syndrome, atypical, susceptibility to, 6}, MIM# 612926) PMID:29500241 PMID:19625716
- CFHR4 (complement factor H related 4): red, (unknown)
- C8B (complement C8 beta chain): green, (biallelic; C8 deficiency, type II MIM#613789)
- C1QA (complement C1q A chain): green, (biallelic; C1q deficiency, MIM# 613652) PMID:9225968 PMID:21654842
- CFHR2 (complement factor H related 2): green, (both monoallelic and biallelic; C3 glomerulopathy; C3G) PMID:24334459 PMID:23728178
- C3 (complement C3): green, (biallelic; C3 deficiency MIM#613779) PMID:15781264 PMID:1944729
- CD59 (CD59 molecule (CD59 blood group)): green, (unknown)
- CD46 (CD46 molecule): green, (unknown)
- C2 (complement C2): green, (biallelic; C2 deficiency MIM#217000) PMID:16026838 PMID:8621452
- CFP (complement factor properdin): green, (unknown)
- CFHR3 (complement factor H related 3): green, (both monoallelic and biallelic; {Hemolytic uremic syndrome, atypical, susceptibility to}, MIM# 235400) PMID:20301541 PMID:32424742
- CFHR5 (complement factor H related 5): green, (monoallelic; Nephropathy due to CFHR5 deficiency, MIM# 614809)
- CFHR1 (complement factor H related 1): green, (both monoallelic and biallelic) PMID:20301541 PMID:32424742
- C6 (complement C6): green, (biallelic; C6 deficiency MIM#612446) PMID:23537992 PMID:24378253
- C5 (complement C5): green, (biallelic; C5 deficiency MIM#609536) PMID:23743184 PMID:15488949
- C4B (complement C4B (Chido/Rodgers blood group)): amber, (biallelic; susceptibility to autoimmune disease; C4B deficiency MIM#614379) PMID:34764957 PMID:12626442
- SERPING1 (serpin family G member 1): green, (unknown)
- C1R (complement C1r): green, (both monoallelic and biallelic; Ehlers-Danlos syndrome, periodontal type 1, MONDO:0020684; Inborn error of immunity, MONDO:0003778) PMID:42251732 PMID:38923752
- C1QC (complement C1q C chain): green, (biallelic; C1q deficiency MIM#613652) PMID:21654842 PMID:8630118
- C8A (complement C8 alpha chain): amber, (biallelic; C8 deficiency, type I MIM#613790) PMID:9759902 PMID:32769119
- ITGAM (integrin subunit alpha M): red, (unknown)
- C1S (complement C1s): green, (biallelic; C1s deficiency MIM#613783) PMID:19155518 PMID:20191570
